# Pparg (peroxisome proliferator activated receptor gamma)

Organism: Mus musculus
Source: ChIP-Atlas target genes
Method: ChIP-seq peaks within 1 kb of the transcription start site, averaged over public experiments; at most 1,000 genes are listed

Genes ranked by mean peak score (1000):
Mlst8, Ech1, Pet117, Kat14, Etfa, Acaa2, Mlycd, Ten1, Acox1, Ilrun, Fitm2, Iba57, Slc25a20, Ppp1r15b, Klf11, Hacl2, Cycs, Pigm, Aldh9a1, Bkgd, Lmbr1, Aqp7, Klf10, Acadl, Pan2,
Hic2, Pdgfra, Zfp655, Csnk1g2, Lgals3bp, Rasa3, Dennd4b, Ptgr2, Nr1h3, Spaar, Vwa8, Tlcd3b, Rps19, Cd36, Eci2, Mgst1, Pex11g, Acot7, Srebf1, Tmem140, Hsd17b4, Scaf1, Zfp326, Thoc6, Hcfc1r1,
Gsk3a, Mars1, Coq3, Pcnx4, Mtor, Arl6ip1, Rock2, Qtrt2, Ccdc191, Elmod2, Nr2c1, Piezo1, Cidec, Ap5s1, Arrdc2, Abi1, Acads, Dbi, 3110009E18Rik, Fah, Gstt2, Tmem245, Adcy10, Pnrc1, Hspe1,
Hspd1, Etfdh, 4930579G24Rik, Abhd15, Adck2, Cat, Zeb2, Cela1, Slc27a1, Acadvl, Hadh, Cmpk1, Dnajc19, Rbm4b, Cep120, Acsl1, Tmed5, Ccdc18, Oacyl, Dennd6b, Zmynd8, Ndufc2, Sec24c, Plin4, Aip,
Slc25a34, Grpel1, Acadm, Lpl, Nup85, Ltc4s, Pus10, Cluh, Tmem120a, Clec10a, Hcar1, Calcoco1, Git2, Acyp2, Nadk, Trak1, Pgm1, Tmcc3, Akap7, Slc25a25, Aifm2, Srsf4, Ormdl3, Serpine1, Hyal2,
Canx, Tmem116, Erp29, Tmem143, Syngr4, Slc1a5, Pla2g15, Lrrc39, Helb, Cdk14, Cdkn1a, Ptp4a2, Pde1b, Lonp2, Ppdpf, Zfyve21, Xrcc3, Cast, Ggnbp2, Chchd2, Nmnat1, Lzic, Kat7, Slc39a1, Mrap,
Dlat, Zscan26, Stat1, Zfp386, Mlf2, Syne3, Pex16, Aox1, Stat5a, Nudt12, Atp5mc3, Zfp768, Tom1l2, Drc3, Cnot1, Chp1, Exd1, Apol6, Sspn, Ak1, Chic2, Pparg, Pfkfb1, Pam16, Arf4,
Cblb, Tmem126b, Pcx, Rtn4rl1, 2010003K11Rik, Utp3, Ifrd1, Ap1g1, Plcxd2, Syn2, Ppp2r2a, Acaa1a, Ephx2, Dram2, Cept1, Cavin1, Txndc12, Btf3l4, Pxmp4, Pck1, Rom1, Eml3, Gramd1b, Slc25a46, Tomm70a,
Otop1, Etv3, Ccdc80, Gid4, Tmem182, Nelfb, Me1, Mpdu1, Atxn10, Bmp2k, Dab2ip, P3h4, Fkbp10, Zfp703, Grcc10, Rtf2, Scarb2, Napepld, Ubr5, Zfand5, Map4k1, Eif3k, Pex2, Baz1b, Uqcc6,
Atg2a, Retsat, Elmod3, Calr3, Dnajc15, Ptpn4, Cpsf4l, Il2ra, Ptpa, Crat, Pdcd6, Dgat1, Ndufa5, Asb15, Tyw5, Maip1, Qdpr, Naa50, Setd4, Ppp4r3b, Becn1, Smpd2, Ppil6, Scoc, Slc25a51,
Nabp1, Tpcn2, Zfp36l2, Denr, Hcls1, Cavin2, Mpc2, Prg4, Trit1, Lgals12, S100a13, S100a1, Pimreg, Znhit1, Plod3, Zfp740, Rxrg, Gabpa, Atp5pf, Gmfb, Rhoc, Dcaf6, Ifi47, Gadd45a, Uck1,
Rnf4, Tecpr2, Cinp, Oxsm, Acsf2, Parl, Ankrd65, Ngly1, Cdk12, Eif5, Pspc1, Atxn2, Sf3b1, Cant1, Mogat1, Rsbn1l, Acot2, Immt, Pdk4, Akt2, Ndufb10, Zscan12, Eif4ebp1, Tmem216, Msra,
Coa3, Ubqln1, Ankrd11, Rnf187, Rpl27, Cebpb, Tmem53, Armh1, Csad, Cpt1b, Cpeb3, Marchf5, Polr2h, Clcn2, Cntd1, Slc18b1, Crebrf, Gapdh, Luzp1, Gigyf2, Stk38, Reep5, Hsdl2, Rchy1, Lrrc28,
Arl2, Vim, Rbck1, Natd1, Lnpep, Timm50, Phf5a, Aco2, Homer3, Mtch2, Ttc41, Hsp90b1, Rab9, Acer3, Zfp7, Acp5, Dedd, Caprin1, Myd88, Echs1, Stat6, Ppwd1, Cenpk, Chrna2, Eci1,
Tmem135, Tstd2, Ncbp1, Vps13b, Arsb, Pym1, Psmd6, Pdp2, Slc35b4, Szt2, Med8, Tspan14, Rps3a1, Fxyd1, Lin52, Aldh6a1, Uckl1, Atg7, Rbm39, Epor, 2310057M21Rik, Picalm, Dhx35, Prpf38b, Gm4925,
Arl1, Echdc1, Pgrmc1, Nr2f2, Gnai2, Dynlt2a2, Dynlt2a3, Rnpc3, Slc5a6, Atraid, Pnpla8, Crem, Stt3b, Casp8, Edf1, Por, Dnajb12, Wdr77, Atp5pb, Ap2a2, Ap1ar, Sh3tc1, Zbtb37, Ccdc170, Asmt,
Alad, A530016L24Rik, Isoc2a, Ehd1, Mink1, Jak3, Atp6v0a2, Arhgef40, Rcl1, Map3k6, Slc25a1, Tcte3, Dnajc11, Sparc, Slc2a9, Mob1a, Ism1, Ccnl2, Atp6v1a, Cyth2, Bcl2l10, Tpt1, Sft2d3, Uhrf2, Ermardl2,
Gcgr, Unc119, Ubap1, Irak2, Letmd1, Sgk2, Ankrd40cl, Psmd5, Hspa5, Slc38a7, Acsm5, Ermardl1, Mcm7, Ap4m1, Nek6, Pla2g12a, Glyctk, Map4k3, Psmb2, Cfd, Shc1, Cks1b, Nr1d1, Scap, Jdp2,
Cox20, Sod2, Utp6, Spata6l, Gys2, Adrm1, Serhl, Gpr137b, Cox18, Unc45a, Myo10, Sde2, Plpp6, Gga1, Mrpl39, H2-L, H2-D1, Adig, Ermard, Crnkl1, Cfap61, Trem2, Babam1, Pex3, Adat2,
Clic4, Esrra, Lipe, Pafah1b2, Slf2, Ahcyl1, Vps26a, Ushbp1, Abcd3, Chuk, Sh3glb1, Slc35a3, Dnajb6, Acot8, Asap1, Sack1a, Fzd4, Cldn15, Lrrc59, Dnajc28, Zswim3, Apoc3, Dyrk1b, Bcl2l13, Or2y1c,
B3gnt4, Azin1, Zbtb40, Poc1a, Galnt9, Sowahc, Wdr45, Oga, Tarbp2, Smoc1, Patl1, Agps, Mgat1, Emc9, Gsto1, Slc35a4, Apbb3, Fam53b, Opa1, Dynlrb1, Cdk13, Pdhb, Adcy6, Eif3f, Cyb5a,
Rps29, Plekhf2, Tesk1, Plin5, Senp2, Rsph3a, Mapk14, Ric8b, Trappc8, Chchd3, Prpsap2, Dtnbp1, Mre11a, Ankrd49, Arid1a, Snx10, Eno1, Sucla2, Cyrib, Hoxa9, Pabpn1, Cd99l2, Gstz1, Odad4, Prkra,
Nfkbiz, Pex19, Sctr, Dusp28, Kansl1, Tmem198, Chpf, Zfr, Nudt1, Pus1, Decr1, Map3k12, Osbpl1a, Stk11, Lgals1, Nos3, Myl12a, Wdr27, 1600012H06Rik, Tnip1, Rsph3b, Rbms1, Sugt1, Laptm4a, Qrich1,
Prepl, Camkmt, Lctl, Epg5, Nagk, Sik3, Tti1, Rprd1b, Coq8a, H1f8, Tcf25, Fcho2, Styxl1, Mdh2, Zfp784, Fbp2, Kdm5a, Pcca, Fgf14, Ndufa2, Ik, Marveld1, Nelfcd, Sod3, Rarres2,
Smpdl3a, Prr12, Mrpl35, Dlc1, Chid1, Ccdc167, Wdr37, Selenop, Utp14b, Acsl3, Mkln1, Fabp4, Serpinf1, Shld1, Ube2c, Egr1, Btbd19, Emc7, Nup133, Plbd1, Ino80c, Eppk1, Prdx3, Nfe2l2, Pkig,
Brd2, Wdr18, Zyx, Phgdh, Nid1, Rrp9, Parp3, Selenoi, Papss1, Rassf6, Arhgap11a, Tmod3, Phb2, Emg1, Zfp423, C1qtnf1, Rmnd5a, Xpnpep3, St13, Rreb1, Insr, Thumpd3, Ddx20, Zfp672, H4c8,
Calm1, Naa35, Tnpo3, Tmem87a, Ganc, Atosa, Cltc, Rab29, Asxl1, Mrps33, Ripor1, Zfp637, Rc3h1, Mrps28, Fnip1, Pla2g7, Gale, Otulin, Ccl9, Senp1, Pvr, Apobec1, Atp1a2, Prkag2, Pold3,
Pfkm, Hspa4, Adhfe1, Dmtn, Ube2n, Dusp22, Igsf6, Mrpl16, Pts, Gpat4, Pbx2, Calu, Ncoa4, Srp19, Or2y1, Abr, Vps28, Nupr1, Oasl1, Kxd1, Bpnt2, Cln3, Pck2, Ttyh2, Rpl23a,
Apobr, Mab21l2, B4galnt1, Kctd21, Rnft1, Ist1, Arl4a, Usp35, Adipoq, Ubac2, Smim10l1, Eef2, Trib1, Prkcsh, Odad3, Arpin, Tmem123, Bcl2a1b, Lzts1, Sirt6, Ankrd24, Entpd2, Myl1, Rnf6, Htra2,
Cct8, Mgst2, Mynn, Aldh3b3, Ncor2, Zbtb14, Abhd1, Gbp6, Apc2, Lmcd1, Fadd, Clcf1, Gtf2i, Siglec1, Dhrs9, Ccng2, Slc44a3, Cish, Nudt15, Mmd, Nsun3, Acbd3, Prkce, Zfp770, Pde5a,
Gatd1, Dnajc16, Clec4b1, Pttg1ip, Palld, Tbcd, Mief1, Myl4, Usp37, Cnot9, Nolc1, Pgk1, Tsen54, Matr3, Alkbh7, Zcchc8, Igf1, Ccdc88a, Caskin2, Osmr, Selenok, Micos10, Dbnl, Necap1, Mxd1,
Rraga, Calhm6, Sf3b2, Pemt, Camta2, Synpo, Crebzf, Amy1, Mideas, Gm5460, Mbd6, Stom, Npr3, Ehmt1, Ate1, Armc8, Med23, Ercc6l2, Tmem147, Ca13, Spty2d1, Gm20346, D2hgdh, Cdc27, Ppp1r1a,
Akap11, Rpl10a, Ube2d3, Birc6, Timcc, Usf1, Hmbs, Ginm1, Hectd2, Tmem109, Rabgef1, Ece1, Tjp1, Mapkap1, Prdm9, Scd1, Dhx8, Rapgef3, Spef1l, Nuf2, Ankfy1, Rpl26, Gata6, Otud5, Nphp3,
Ggt5, Hgf, Sdhb, Lrrc43, Hpcal1, Aldh3b2, Itpa, Acp2, Exosc4, Hapstr1, Whamm, Arhgap23, Eif1a, Klhdc7a, Smarcc2, Hspa9, Snrpc, Slc38a10, Ndufs8, Vmac, Ndufa11, Qsox2, Lmna, Trmt1l, Swt1,
Arhgef1, Sgk3, Pip4p1, Mcrip2, Mrpl11, Steap4, Urgcp, Zfp467, Tmed2, Vps29, Rad9b, Zcrb1, Pphln1, Tmed7, Mob3a, Izumo4, Tchhl1, Kctd3, S100a10, Nme1, Grk3, H3c6, Bnip3l, Ldb3, Wdr7,
Rgl3, Frat2, Bub1b, Hjurp, A730008H23Rik, Ltbp3, Ssbp1, Nfe2l1, Eif6, Cog4, Psmf1, Pex10, Cst3, Cyth1, Atp5mc2, Sumo3, Sass6, Dtx4, Slc1a4, Zbtb7b, Tspan4, Slc17a8, Xpc, Lsm3, Acta1,
Tdg, Pomgnt1, Rnf125, Gm13285, Serp1, Eif2a, 3300002I08Rik, Mrpl44, Gpat3, Slc10a6, Zrsr2, Pik3r1, Inka1, Sh3gl1, Fbxo11, Clec2d, Osbpl8, Dele1, Rere, Arl6, Zfp512, Msl2, Dsel, Ddx41, Tfb1m,
Sgtb, Nln, Supt5, Fli1, Tgfbr2, Nr2c2, Bcar3, Atg10, Siva1, Kif11, Septin9, Abcf1, Slx4ip, Mkks, Atp5mj, Adra1d, Tmem248, Def8, Selenom, Ctnnbl1, Usp19, Polr2e, Mbtd1, Gm13290, Gm13289,
Ranbp2, Galm, Eif2ak4, Nfyc, Wnt5b, Prpf40a, Arl6ip6, Gorasp2, Gpr157, Fgf21, H4c14, Btnl9, Mib2, Lzts2, Fermt2, Mcf2l, Hnrnpa3, Ikzf5, Acadsb, Cipc, Lmln, Nsfl1c, Cped1, Pcbp2, Plaur,
Tef, Add1, Dcaf10, Gosr1, Slfn5, Cbx8, Acvr1c, Stx16, Cenpu, Il1r1, Ccl6, Thrap3, Cpsf1, Mmp19, Nup93, Prkag3, Trpm3, Tmem219, Osgin1, Sec23ip, Ptger2, Hp, Prkaca, Serpinb9, Kirrel1
